# VSX2 (visual system homeobox 2)

Organism: Homo sapiens
Source: ChEA3 tissue library, endocrine glands
Content: genes co-expressed with the factor in samples of this tissue

Co-expressed genes (300):
ARHGAP42P5, RPL12P13, RP11-312J18.5, TEX11, KHDC3L, MTND4P6, HNF4A, RHEBL1, RNF168, TUBB8, DPPA3, SCGB2A2, IL1RAPL1, KLRK1, DAW1, AC073055.2, DNAH3, DNAJB5P1, SEPTIN12, MOGAT3, B3GAT2, RBFOX3, USP9YP3, GRIN3B, STK31,
KLF17, DNAH12, UBTFL11, AC138645.2, RPL23AP15, LYPD4, TBC1D3P2, RP11-462B18.1, CDHR2, FZD7, PLD5, NUDT18, SPATA4, PCDHGA10, ST8SIA1, RP11-680E19.1, CFAP157, TADA2A, RP1-34L19.1, LAMB4, ARHGEF26, BUB3P1, PDCD4, UBE2N, AC008686.1,
TCL1B, RASGEF1B, KCNH6, DDX4, DIS3L, VRK3, RBM46, EEF1A1P31, ZMYND10, RP11-43P5.1, TCL1A, AC005086.2, NCALD, GMFB, MAEL, RP11-567M21.3, BTBD7P1, MYADML, WIPF3, BACH2, PHACTR1, AC000367.1, SCYL3, WHR1B, RPS6KL1,
HMGN1P14, RP11-1016B18.1, KCNMB1, SINHCAFP3, PINLYP, TAF12, CPAP, PSMA8, RP11-113I24.1, XAGE5, BMPR1B, TTC17, MAST4, LMOD3, MAFF, PLEKHA3, MIXL1, HS3ST1, ITPRIPL1, CTNNA2, MORN3, PRR16, RPSAP48, YPEL1, IL10,
RP3-499B10.3, LRRC4C, CHMP4B, APOOP5, RPGRIP1, PRRG3, SLC2A4, GDPGP1, MARCHF6, APOOL, CACNA1A, ST13P2, NOX4, NOG, C10orf67, TRIM60P13, KRT18P46, OTX2, CTD-2132H18.5, NUCKS1P1, RP1-321E8.5, RP11-726G23.12, SEPTIN10P1, STRA8, OR2R1P,
RP11-292B8.2, CCL3L1, SPEF2, SLC25A14P1, KRT16P3, TLK2P1, AC005255.5, ZSCAN4, ZSCAN5B, TPTE2P3, KRT18P25, KRT18P16, PDGFA, ATF4P3, AK4P6, SMARCAL1, AK9, KRT18P65, CNKSR2, SLC25A48, GCKR, CYCSP45, TEX14, LPIN3, LIPH,
KRT18P38, CYP2C19, AL353898.1, EFNA5, MEIOB, ZNG1E, RP11-50D9.1, SCN11A, KRT18P55, CCDC28A-AS1, USP8, ONECUT3, KNL1, HEPACAM, FABP5P11, CPEB1, CLDN11, RP11-188I24.1, RP11-617J18.1, ZNF723, AC092718.1, GPR83, THAP8, EZHIP, KCNJ15,
THAP11, ESRRB, CNDP1, RPL21P119, ZBTB8A, GPR35, RIGI, TBX6, KCNJ2, GPR85, CCL3, MTND5P13, FGF23, RP11-123C21.2, ZNF688, ACY3, BUB1B, ST13P18, ZNF302, SV2C, CLPS, FAM124A, RP11-324H7.1, FUT6, RP11-458F8.3,
SENP7, CADM2, CACNA1D, ZC2HC1B, AC073900.4, MACC1, FRG1GP, MXRA5Y, HMGB1P21, GFOD1, CCDC121, RP11-694O4.1, STMP1, RP11-67P15.1, SPINK2, BUB1, BTN3A2, AGPAT5, LIN52, AL360294.1, ATAD3C, RP11-1396O13.2, AC006509.7, RP11-346D6.4, CTD-2651B20.5,
SPANXN1, PSMC1P11, OSBPL5, ZNF26, RPL17P44, MAGEH1, MYOG, RP11-38O23.4, TNFSF13B, RPL21P10, C22orf46P, ENO1P1, GRIN2A, CARMIL1, IRX5, DRC7, SNX31, SLC3A1, ATP6V0A4, LLNLF-187D8.1, DDX43, DNMT3L, TMBIM4, LPAR4, RNF122,
ZNF735, GAPDHP32, MGAT4EP, CXorf58, GPM6A, AKAP5, LARS2, FCRL2, BIK, HIF3A, PPM1K, RPL31P61, KCNV2, NDST4, ZNF395, ADAMTS4, P2RX3, DNMT3A, NPM1P35, RP11-484L7.1, HS3ST3B1, AIPL1, RP11-473P24.2, CHST5, TPH1,
PAX3, RP11-44M6.3, PAX5, S100PBP, RPS3AP1, RP11-123M21.2, RP11-366M4.17, RP11-138H8.4, SPO11, RP11-1072N2.2, RP13-580B18.2, RPL12P34, RPS24P17, MANEAL, OR8B6P, RP11-560B16.5, HERC2P7, OR13C3, GARIN1B, PCDHB17P, OR3A1, FHP1, GNMT, UTF1, PLEKHD1
